Organism: Homo sapiens
Source: miEAA, NPInter mature

microRNAs (1):
- hsa-miR-221-3p

microRNA set: p27(Kip1)
